carnitine metabolic process (GO:0009437)
Danio rerio, FishEnrichr library GO Biological Process 2018

Set type: genes annotated to a Gene Ontology biological process

Genes (10):
cpt1aa zgc:154046 bbox1 cpt1ab tmlhe cpt1a2b cpt1b crata cratb acadl
